Organism: Homo sapiens
Source: RegNetwork

Targets (3):
- HDAC2 (histone deacetylase 2)
- HDAC3 (histone deacetylase 3)
- NACA (nascent polypeptide associated complex subunit alpha)

Regulator: SMYD1 (SET and MYND domain containing 1)
